# 3'-tRNA processing endoribonuclease activity

Organism: Danio rerio
Source: Gene Ontology annotations
Aspect: molecular function
Evidence codes: IBA biological aspect of ancestor; IEA electronic annotation

Catalysis of the endonucleolytic cleavage of RNA, removing extra 3' nucleotides from tRNA precursor, generating 3' termini of tRNAs. A 3'-hydroxy group is left at the tRNA terminus and a 5'-phosphoryl group is left at the trailer molecule.

Genes annotated directly (2):
- elac2 (elaC ribonuclease Z 2): enables, IEA; IBA
- elac1 (elaC ribonuclease Z 1): enables, IBA

Identifier: GO:0042781
Synonyms: 3' tRNA processing endoribonuclease activity; 3' tRNase activity; tRNA 3' endonuclease activity
Parent terms: is a tRNA-specific ribonuclease activity; is a RNA endonuclease activity producing 5'-phosphomonoesters, hydrolytic mechanism
